BAT1 (Saccharomyces cerevisiae): relations recorded in curated interaction databases

BAT1 interacts with ACO1 (IntAct/BioGRID) [PMID 22034500, 26659116]; ADH2 (IntAct) [PMID 22034500]; ADH3 (IntAct) [PMID 22034500]; BAT2 (IntAct/BioGRID) [PMID 11805826, 16429126, 22034500]; COX20 (BioGRID) [PMID 27550809]; ENO1 (IntAct) [PMID 22034500]; HEM1 (IntAct) [PMID 22034500]; IDH1 (IntAct) [PMID 22034500]; IDH2 (IntAct) [PMID 22034500]; LEU1 (IntAct) [PMID 22034500]; LSM1 (BioGRID) [PMID 23222640]; MDH1 (IntAct) [PMID 22034500]; MRM1 (IntAct) [PMID 16429126, 22034500]; MRP1 (IntAct) [PMID 22034500]; MRPL15 (IntAct) [PMID 22034500]; MRPL17 (IntAct) [PMID 22034500]; MRPL23 (IntAct) [PMID 22034500]; MRPL28 (IntAct) [PMID 22034500]; MRPL3 (IntAct) [PMID 22034500]; MRPL35 (IntAct) [PMID 22034500]; MRPL49 (IntAct) [PMID 22034500]; MRPL51 (IntAct) [PMID 22034500]; MRPS35 (IntAct) [PMID 22034500]; MRPS9 (IntAct) [PMID 22034500]; PDB1 (BioGRID) [PMID 26659116].
BAT1 interacts with PGK1 (IntAct) [PMID 22034500]; RPL13A (IntAct) [PMID 22034500]; RPL32 (IntAct) [PMID 22034500]; RPN1 (BioGRID) [PMID 18757749]; RPS5 (IntAct) [PMID 22034500]; SDH1 (IntAct) [PMID 22034500]; SSA1 (IntAct) [PMID 19536198]; SSA2 (IntAct) [PMID 16429126, 22034500]; TIF1 (IntAct) [PMID 22034500]; TPI1 (IntAct) [PMID 22034500].